visual impairment
Homo sapiens, Harmonizome dataset HPO Gene-Disease Associations

Visual impairment (or vision impairment) is vision loss (of a person) to such a degree as to qualify as an additional support need through a significant limitation of visual capability resulting from either disease, trauma, or congenital or degenerative conditions that cannot be corrected by conventional means, such as refractive correction, medication, or surgery. (Human Phenotype Ontology, HP_0000505)

Link: http://compbio.charite.de/hpoweb/showterm?id=HP:0000505
Set type: phenotype
Association: gene-phenotype associations by mapping disease genes to disease phenotypes
Measurement: association by data aggregation

Genes (534):
AAAS, ABCA1, ABCA4, ABCC6, ABCD1, ACTB, ACVRL1, ADA2, ADAM9, ADAMTS10, ADAMTSL4, ADGRV1, ADRA2B, AHI1, AIMP1, AIPL1, AIRE, ALG3, ALMS1, AMACR, AMPD2, ANKH, ANKRD11, ANOS1, ANTXR1,
AP3B1, ARL2BP, ARL6, ARX, ASNS, ASPA, ATIC, ATP1A2, ATRX, ATXN7, B3GALNT2, B3GAT3, B3GLCT, BAZ1B, BCOR, BDNF, BEST1, BLOC1S3, BMP4, BRAF, BRCA2, BRIP1, BTD, C19orf12, C1QTNF5,
C4A, CA2, CA4, CABP4, CACNA1A, CACNA1D, CACNA1F, CACNA2D4, CALR, CAPN5, CASK, CBS, CC2D2A, CDH23, CDH3, CDHR1, CEP164, CEP290, CEP41, CERKL, CFAP418, CFH, CHD7, CHM, CHMP1A,
CHN1, CIB2, CISD2, CLCN7, CLIP2, CLN3, CLN5, CLN6, CLN8, CLRN1, CNGA1, CNGA3, CNGB1, CNGB3, CNNM4, CNTN2, COL11A1, COL18A1, COL2A1, COL4A1, COL7A1, COL9A1, COL9A2, COL9A3, COQ2,
COX7B, CRB1, CRX, CRYAA, CRYGC, CTC1, CTLA4, CTNS, CTSD, DCN, DHDDS, DOCK7, DPM1, DRD5, DUSP6, EARS2, EIF2B1, EIF2B2, EIF2B3, EIF2B4, EIF2B5, ELN, ELOVL4, ENG, EPM2A,
ERCC1, ERCC2, ERCC4, ERCC5, ERCC6, ERF, EYS, FAM161A, FANCA, FANCB, FANCC, FANCD2, FANCE, FANCF, FANCG, FANCI, FANCL, FANCM, FARS2, FBN1, FEZF1, FGF10, FGF17, FGF8, FGFR1,
FGFR2, FGFR3, FH, FKRP, FKTN, FLRT3, FLVCR1, FOXRED1, FRAS1, FREM2, FRMD7, FSCN2, FXN, FZD4, GABRD, GALC, GATA2, GDF2, GDF3, GDF6, GJA1, GJB2, GJB6, GM2A, GMPPA,
GMPPB, GNAQ, GNAS, GNAT2, GNPTAB, GNPTG, GPR143, GPR179, GRIP1, GRN, GTF2I, GTF2IRD1, GUCA1A, GUCA1B, GUCY2D, HARS1, HBB, HCCS, HESX1, HEXA, HEXB, HLA-B, HLA-DPB1, HPS1, HPS3,
HS6ST1, HSD17B4, HSPG2, IDH3B, IFT140, IGBP1, IKBKG, IL10, IL12B, IL12RB2, IL17RD, IL23R, IMPDH1, IMPG1, IMPG2, INPP5E, INVS, IQCB1, JAK2, KCNA1, KCNAB2, KCNJ13, KCTD7, KIF11, KISS1R,
KIZ, KLHL7, LAMA1, LAMB2, LAMP2, LARGE1, LCA5, LEMD3, LIMK1, LMNB1, LRAT, LRP2, LRP5, LTBP2, LYST, MAK, MAPK8IP3, MAPT, MBD5, MC1R, MEFV, MERTK, MFN2, MFSD8, MIR184,
MITF, MKS1, MLH1, MLX, MMACHC, MMP1, MPL, MSH2, MSH6, MT-CO1, MT-CO2, MT-CO3, MT-ND1, MT-ND4, MT-ND5, MT-ND6, MT-TE, MT-TF, MT-TH, MT-TK, MT-TL1, MT-TQ, MT-TS1, MT-TS2, MT-TW,
MTFMT, MTR, MTRFR, MTRR, MTTP, MYO7A, NAA10, NAGA, NBAS, NDP, NDUFA1, NDUFA11, NDUFAF1, NDUFAF2, NDUFAF3, NDUFAF4, NDUFAF5, NDUFB3, NDUFB9, NDUFS1, NDUFS2, NDUFS3, NDUFS4, NDUFS6, NDUFV1,
NDUFV2, NEK2, NEU1, NF2, NHLRC1, NHS, NMNAT1, NOD2, NOTCH3, NPHP1, NPHP3, NPHP4, NR2E3, NR2F1, NRL, NSMF, NUBPL, OAT, OCA2, OCRL, OFD1, OPA1, OPA3, OPN1LW, OPN1MW,
OTX2, PALB2, PAX2, PAX6, PCARE, PCDH15, PCYT1A, PDE6A, PDE6B, PDE6C, PDE6G, PDE6H, PDSS2, PDZD7, PEPD, PEX1, PEX10, PEX11B, PEX12, PEX13, PEX14, PEX16, PEX19, PEX2, PEX26,
PEX3, PEX5, PEX6, PEX7, PGK1, PHF6, PHOX2A, PHYH, PIEZO2, PIGA, PIGT, PIK3R2, PITPNM3, PLA2G6, PLG, PLOD1, PMS2, PNPLA6, POC1B, POLA1, POLG, POLG2, POLR1C, POLR1D, POMGNT1,
POMK, POMT1, POMT2, PORCN, PPT1, PQBP1, PRCD, PRDM16, PRDM5, PRIMPOL, PROK2, PROKR2, PROM1, PROS1, PRPF3, PRPF31, PRPF4, PRPF6, PRPF8, PRPH2, PRPS1, PRTN3, PTCH1, PTEN, PTPN22,
RAB18, RAB28, RAB3GAP1, RAB3GAP2, RAD51C, RAX2, RBP3, RBP4, RD3, RDH12, RFC2, RGR, RGS9, RGS9BP, RHO, RIMS1, RLBP1, RMRP, ROM1, RP1, RP1L1, RP2, RP9, RPE65, RPGR,
RPGRIP1, RPGRIP1L, RS1, SAG, SALL1, SALL4, SCN1A, SCN8A, SCN9A, SDCCAG8, SEMA3A, SEMA3E, SEMA4A, SETBP1, SFXN4, SH2B3, SH3BP2, SHANK3, SKI, SLC19A2, SLC24A5, SLC25A1, SLC38A8, SLC39A4, SLC45A2,
SLC4A11, SLC52A2, SLC52A3, SLC7A14, SLX4, SMAD4, SMARCA4, SNRNP200, SNX10, SNX3, SOBP, SOST, SOX10, SOX2, SOX3, SPATA7, SPG11, SPRY4, SRD5A3, ST3GAL5, STAT4, SUCLA2, SUMF1, TACR3, TACSTD2,
TAT, TBC1D20, TBC1D24, TBL2, TBX1, TCIRG1, TCOF1, TENM3, TET2, TFG, TGFBI, TIMM8A, TLR4, TMEM126A, TMEM138, TMEM216, TMEM231, TMEM237, TMEM67, TMEM98, TNFRSF11A, TNFRSF1A, TNFSF11, TOPORS, TP53,
TPP1, TREX1, TRPM1, TSEN34, TSFM, TSPAN12, TTC8, TTPA, TTR, TUB, TUBB3, TUBB4A, TUBGCP6, TULP1, TWIST1, TYR, UCHL1, UNC119, USH1C, USH1G, USH2A, VCAN, VHL, VPS13B, WDR11,
WFS1, WHRN, WT1, YAP1, ZFP90, ZFYVE26, ZNF423, ZNF469, ZNF513
